GO term: male meiosis chromosome separation
Species: Drosophila melanogaster
Database: Gene Ontology annotations
Description: The process in which paired chromosomes are physically detached from each other during male meiosis.
Identifier: GO:0051308
Synonyms: chromosome separation during male meiosis; male meiosis chromosome resolution
Parent terms: is a male meiosis chromosome segregation; is a meiotic chromosome separation
Aspect: biological process
Evidence codes: IMP mutant phenotype

Genes annotated directly (1):
- tef (teflon): involved in, IMP PMID:11139508; IMP PMID:16816414
